si:ch73-1a9
Danio rerio, FishEnrichr library GO Biological Process 2018

Set type: genes annotated to a Gene Ontology biological process

Genes (53):
capn8, ctsba, ctslb, tinagl1, nln, cpb1, ctsla, si:dkey-228a15, si:ch211-202f3, lnpep, pmpca, cpa5, psen1, capn1, ctsa, ctsz, si:dkey-57c15, zgc:110239, ctsc, capn10, uqcrc1, capn2l, aebp1a, plat, ctsf,
napsa, zgc:153968, tpp1, ctsd, ctso, rnf123, zgc:123295, zgc:123103, zgc:123217, capn15, ctsk, ctsl, capn12, capn9, pmpcb, ctsbb, ctss1, zgc:112285, zgc:112038, ctsh, zgc:163079, cpa6, cpb2, si:ch1073-459j12, cela1.5,
dpp7, capn5b, LOC100004427
